Organism: Homo sapiens
Source: TFLink, small- and large-scale evidence (part 5 of 5)

Targets, continued:
SPMIP4, SPMIP5, SPMIP6, SPMIP8, SPMIP9, SPNS1, SPNS2, SPNS3, SPO11, SPOCD1, SPOCK1, SPOCK2, SPOCK3, SPON2, SPOP, SPOPL, SPOUT1, SPP1, SPPL2A, SPPL2B, SPPL2C, SPPL3, SPR, SPRED1, SPRED2,
SPRED3, SPRING, SPRR1A, SPRR2D, SPRR2F, SPRR4, SPRTN, SPRY1, SPRY2, SPRY3, SPRY4, SPRYD3, SPRYD4, SPRYD7, SPSB1, SPSB2, SPSB3, SPSB4, SPTA1, SPTAN1, SPTB, SPTBN1, SPTBN2, SPTBN4, SPTBN5,
SPTLC1, SPTLC2, SPTLC3, SPTSSA, SPTSSB, SPTY2D1, SPX, SQLE, SQOR, SQSTM1, SRA1, SRARP, SRBD1, SRC, SRCAP, SRCIN1, SRD5A1, SRD5A2, SRD5A3, SREBF1, SREBF2, SREK1, SREK1IP1, SRF, SRFBP1,
SRGAP1, SRGAP2, SRGAP2B, SRGAP3, SRGN, SRI, SRL, SRM, SRMS, SRP14, SRP19, SRP54, SRP68, SRP72, SRP9, SRPK1, SRPK2, SRPRA, SRPRB, SRPX, SRR, SRRD, SRRM1, SRRM2, SRRM3,
SRRM4, SRRM5, SRRT, SRSF1, SRSF10, SRSF11, SRSF12, SRSF2, SRSF3, SRSF4, SRSF5, SRSF6, SRSF7, SRSF8, SRSF9, SRXN1, SS18, SS18L1, SS18L2, SSB, SSBP1, SSBP2, SSBP3, SSBP4, SSC4D,
SSC5D, SSH1, SSH2, SSH3, SSMEM1, SSNA1, SSPN, SSPOP, SSR1, SSR2, SSR3, SSR4, SSRP1, SSTR1, SSTR2, SSTR3, SSTR5, SSU72, SSUH2, SSX1, SSX2IP, SSX5, ST13, ST14, ST18,
ST20, ST3GAL1, ST3GAL2, ST3GAL3, ST3GAL4, ST3GAL5, ST3GAL6, ST6GAL1, ST6GAL2, ST6GALNAC1, ST6GALNAC2, ST6GALNAC3, ST6GALNAC4, ST6GALNAC5, ST6GALNAC6, ST7, ST7L, ST8SIA1, ST8SIA2, ST8SIA4, ST8SIA5, ST8SIA6, STAB1, STAB2, STAC,
STAC2, STAC3, STAG1, STAG2, STAG3, STAM, STAM2, STAMBP, STAMBPL1, STAP2, STARD10, STARD13, STARD3, STARD3NL, STARD4, STARD5, STARD6, STARD7, STARD8, STARD9, STAT1, STAT2, STAT3, STAT4, STAT5A,
STAT5B, STAT6, STAU1, STAU2, STC1, STC2, STEAP1, STEAP1B, STEAP2, STEAP3, STEAP4, STEEP1, STIL, STIM1, STIM2, STIMATE, STIMATE-MUSTN1, STING1, STIP1, STK10, STK11, STK11IP, STK16, STK17A, STK17B,
STK24, STK25, STK26, STK3, STK31, STK32A, STK32B, STK32C, STK33, STK35, STK36, STK38, STK38L, STK4, STK40, STKLD1, STMN1, STMN2, STMN3, STMND1, STMP1, STN1, STOM, STOML1, STOML2,
STON1, STON2, STOX1, STOX2, STPG1, STPG2, STPG3, STPG4, STRA6, STRADA, STRADB, STRAP, STRBP, STRC, STRIP1, STRIP2, STRN, STRN3, STRN4, STS, STT3A, STT3B, STUB1, STUM, STX10,
STX11, STX12, STX16, STX16-NPEPL1, STX17, STX18, STX19, STX1A, STX1B, STX2, STX3, STX4, STX5, STX6, STX7, STX8, STXBP1, STXBP2, STXBP3, STXBP4, STXBP5, STXBP5L, STXBP6, STYK1, STYX,
STYXL1, STYXL2, SUB1, SUCLA2, SUCLG1, SUCLG2, SUCO, SUDS3, SUFU, SUGCT, SUGP1, SUGP2, SUGT1, SULF1, SULF2, SULT1A1, SULT1A2, SULT1C2, SULT1C4, SULT2B1, SULT6B1, SUMF1, SUMF2, SUMO1, SUMO2,
SUMO3, SUMO4, SUN1, SUN2, SUN3, SUOX, SUPT16H, SUPT20H, SUPT3H, SUPT4H1, SUPT5H, SUPT6H, SUPT7L, SUPV3L1, SURF1, SURF2, SURF4, SURF6, SUSD1, SUSD2, SUSD3, SUSD4, SUSD5, SUSD6, SUV39H1,
SUV39H2, SUZ12, SV2A, SV2B, SV2C, SVBP, SVIL, SVIP, SVOP, SVOPL, SWAP70, SWI5, SWSAP1, SWT1, SYAP1, SYBU, SYCE1, SYCE1L, SYCE2, SYCE3, SYCP1, SYCP2, SYCP2L, SYCP3, SYDE1,
SYDE2, SYF2, SYK, SYMPK, SYN1, SYN2, SYN3, SYNC, SYNCRIP, SYNDIG1L, SYNE1, SYNE2, SYNE3, SYNE4, SYNGAP1, SYNGR1, SYNGR2, SYNGR3, SYNGR4, SYNJ1, SYNJ2, SYNJ2BP, SYNJ2BP-COX16, SYNM, SYNPO,
SYNPO2, SYNPO2L, SYNPR, SYNRG, SYP, SYPL1, SYPL2, SYS1, SYS1-DBNDD2, SYSRN, SYT1, SYT10, SYT11, SYT12, SYT13, SYT14, SYT15, SYT16, SYT17, SYT2, SYT3, SYT4, SYT5, SYT6, SYT7,
SYT8, SYT9, SYTL1, SYTL2, SYTL3, SYTL4, SYTL5, SYVN1, SZRD1, SZT2, TAB1, TAB2, TAB3, TAC1, TAC3, TAC4, TACC1, TACC2, TACC3, TACO1, TACR1, TACR2, TACR3, TACSTD2, TADA1,
TADA2B, TADA3, TAF1, TAF10, TAF11, TAF12, TAF13, TAF15, TAF1A, TAF1B, TAF1C, TAF1D, TAF1L, TAF2, TAF3, TAF4, TAF4B, TAF5, TAF5L, TAF6, TAF6L, TAF7, TAF8, TAF9, TAF9B,
TAFA2, TAFA3, TAFA4, TAFAZZIN, TAGAP, TAGLN, TAGLN2, TAGLN3, TAL1, TAL2, TALDO1, TAMALIN, TAMM41, TANC1, TANC2, TANGO2, TANGO6, TANK, TAOK1, TAOK2, TAOK3, TAP1, TAP2, TAPBP, TAPBPL,
TAPT1, TARBP1, TARBP2, TARDBP, TARS1, TARS2, TARS3, TAS1R1, TAS2R1, TAS2R14, TASOR, TASOR2, TASP1, TAT, TATDN1, TATDN2, TATDN3, TAX1BP1, TAX1BP3, TBATA, TBC1D1, TBC1D10A, TBC1D10B, TBC1D10C, TBC1D12,
TBC1D13, TBC1D14, TBC1D15, TBC1D16, TBC1D17, TBC1D19, TBC1D2, TBC1D20, TBC1D21, TBC1D22A, TBC1D22B, TBC1D23, TBC1D24, TBC1D25, TBC1D26, TBC1D28, TBC1D2B, TBC1D30, TBC1D31, TBC1D32, TBC1D4, TBC1D5, TBC1D7, TBC1D8, TBC1D8B,
TBC1D9, TBC1D9B, TBCA, TBCB, TBCC, TBCCD1, TBCD, TBCE, TBCEL, TBCK, TBK1, TBKBP1, TBL1X, TBL1XR1, TBL2, TBL3, TBP, TBPL1, TBPL2, TBR1, TBX1, TBX10, TBX18, TBX19, TBX2,
TBX20, TBX21, TBX22, TBX3, TBX4, TBX5, TBX6, TBXA2R, TBXAS1, TBXT, TC2N, TCAF1, TCAIM, TCAP, TCEA1, TCEA2, TCEA3, TCEAL2, TCEAL3, TCEAL4, TCEAL6, TCEANC, TCEANC2, TCERG1, TCERG1L,
TCF12, TCF15, TCF19, TCF20, TCF23, TCF24, TCF25, TCF3, TCF4, TCF7, TCF7L1, TCF7L2, TCFL5, TCHHL1, TCHP, TCIM, TCIRG1, TCL1A, TCL1B, TCN1, TCN2, TCOF1, TCP1, TCP11, TCP11L1,
TCP11L2, TCTA, TCTN1, TCTN2, TCTN3, TDG, TDH, TDP1, TDP2, TDRD1, TDRD10, TDRD12, TDRD3, TDRD5, TDRD6, TDRD7, TDRD9, TDRKH, TDRP, TEAD1, TEAD2, TEAD3, TEAD4, TEC, TECPR1,
TECPR2, TECR, TECTB, TEDC1, TEDC2, TEDDM1, TEF, TEFM, TEK, TEKT1, TEKT3, TEKT4, TEKT5, TEKTIP1, TELO2, TEN1, TENM2, TENM3, TENM4, TENT2, TENT4A, TENT4B, TENT5A, TENT5B, TENT5C,
TENT5D, TEP1, TEPSIN, TERB1, TERB2, TERF1, TERF2, TERF2IP, TERT, TES, TESC, TESK1, TESK2, TESMIN, TESPA1, TET1, TET2, TET3, TEX10, TEX12, TEX13C, TEX14, TEX15, TEX19, TEX2,
TEX22, TEX26, TEX261, TEX264, TEX28, TEX29, TEX30, TEX35, TEX36, TEX38, TEX46, TEX47, TEX48, TEX53, TEX55, TEX56P, TEX9, TF, TFAM, TFAP2A, TFAP2B, TFAP2C, TFAP2E, TFAP4, TFB1M,
TFB2M, TFCP2, TFDP1, TFDP2, TFDP3, TFE3, TFEB, TFEC, TFF1, TFF2, TFF3, TFG, TFIP11, TFPI2, TFPT, TFR2, TFRC, TG, TGDS, TGFA, TGFB1, TGFB1I1, TGFB2, TGFB3, TGFBI,
TGFBR1, TGFBR2, TGFBR3, TGFBR3L, TGFBRAP1, TGIF1, TGIF2, TGIF2-RAB5IF, TGM1, TGM2, TGM3, TGM5, TGM6, TGM7, TGOLN2, TGS1, TH, THADA, THAP1, THAP10, THAP11, THAP12, THAP2, THAP3, THAP4,
THAP5, THAP6, THAP7, THAP8, THAP9, THBD, THBS1, THBS2, THBS3, THBS4, THEM4, THEM5, THEM6, THEMIS2, THG1L, THNSL1, THNSL2, THOC1, THOC2, THOC3, THOC5, THOC6, THOC7, THOP1, THPO,
THRA, THRAP3, THRB, THRSP, THSD1, THSD4, THSD7A, THSD7B, THTPA, THUMPD1, THUMPD2, THUMPD3, THY1, THYN1, TIA1, TIAL1, TIAM1, TIAM2, TICAM1, TICAM2, TICRR, TIE1, TIFA, TIGAR, TIGD1,
TIGD2, TIGD3, TIGD4, TIGD5, TIGD6, TIGD7, TIGIT, TIMCC, TIMELESS, TIMM10, TIMM10B, TIMM13, TIMM17A, TIMM17B, TIMM21, TIMM22, TIMM23, TIMM23B, TIMM29, TIMM44, TIMM50, TIMM8B, TIMM9, TIMMDC1, TIMP1,
TIMP2, TIMP3, TINAG, TINAGL1, TINCR, TINF2, TIPARP, TIPE1, TIPE2, TIPE3, TIPIN, TIPRL, TIRAP, TJAP1, TJP1, TJP2, TJP3, TK1, TK2, TKFC, TKT, TKTL1, TKTL2, TLCD1, TLCD2,
TLCD3A, TLCD3B, TLCD4, TLCD4-RWDD3, TLCD5, TLDC2, TLE1, TLE2, TLE3, TLE5, TLE6, TLE7, TLK1, TLK2, TLL1, TLL2, TLN1, TLN2, TLNRD1, TLR3, TLR4, TLR5, TLR9, TLX1, TLX3,
TM2D1, TM2D2, TM2D3, TM4SF1, TM4SF19, TM4SF20, TM4SF4, TM4SF5, TM6SF1, TM7SF2, TM7SF3, TM9SF1, TM9SF2, TM9SF3, TM9SF4, TMA16, TMA7, TMBIM1, TMBIM4, TMBIM6, TMC1, TMC2, TMC3, TMC4, TMC5,
TMC6, TMC7, TMC8, TMCC1, TMCC2, TMCC3, TMCO1, TMCO4, TMCO5A, TMCO6, TMED1, TMED10, TMED2, TMED3, TMED4, TMED5, TMED6, TMED7, TMED8, TMED9, TMEM100, TMEM101, TMEM102, TMEM105, TMEM106A,
TMEM106B, TMEM106C, TMEM107, TMEM108, TMEM109, TMEM11, TMEM114, TMEM115, TMEM116, TMEM117, TMEM119, TMEM120A, TMEM120B, TMEM121, TMEM123, TMEM125, TMEM126A, TMEM126B, TMEM127, TMEM128, TMEM129, TMEM131, TMEM131L, TMEM132A, TMEM132B,
TMEM132C, TMEM132D, TMEM132E, TMEM134, TMEM135, TMEM138, TMEM139, TMEM140, TMEM141, TMEM143, TMEM144, TMEM145, TMEM147, TMEM14A, TMEM14B, TMEM14C, TMEM150A, TMEM150B, TMEM150C, TMEM151B, TMEM154, TMEM156, TMEM158, TMEM160, TMEM161A,
TMEM161B, TMEM163, TMEM165, TMEM167A, TMEM167B, TMEM168, TMEM169, TMEM17, TMEM170A, TMEM170B, TMEM171, TMEM175, TMEM176A, TMEM176B, TMEM177, TMEM178A, TMEM178B, TMEM179, TMEM179B, TMEM18, TMEM181, TMEM182, TMEM183A, TMEM184A, TMEM184B,
TMEM184C, TMEM185A, TMEM185B, TMEM186, TMEM187, TMEM191C, TMEM192, TMEM198, TMEM200A, TMEM200B, TMEM200C, TMEM201, TMEM203, TMEM204, TMEM205, TMEM207, TMEM208, TMEM209, TMEM210, TMEM212, TMEM213, TMEM214, TMEM215, TMEM216, TMEM217,
TMEM218, TMEM219, TMEM220, TMEM221, TMEM222, TMEM223, TMEM229A, TMEM229B, TMEM230, TMEM231, TMEM232, TMEM234, TMEM235, TMEM236, TMEM237, TMEM238L, TMEM242, TMEM243, TMEM245, TMEM247, TMEM248, TMEM25, TMEM250, TMEM253, TMEM254,
TMEM255A, TMEM255B, TMEM256, TMEM256-PLSCR3, TMEM258, TMEM259, TMEM26, TMEM260, TMEM263, TMEM265, TMEM266, TMEM267, TMEM268, TMEM269, TMEM270, TMEM271, TMEM272, TMEM273, TMEM275, TMEM33, TMEM35B, TMEM37, TMEM38A, TMEM38B, TMEM39A,
TMEM39B, TMEM40, TMEM41A, TMEM41B, TMEM43, TMEM44, TMEM45A, TMEM45B, TMEM47, TMEM50A, TMEM50B, TMEM51, TMEM52, TMEM52B, TMEM53, TMEM54, TMEM59, TMEM59L, TMEM60, TMEM61, TMEM62, TMEM63A, TMEM63B, TMEM63C, TMEM64,
TMEM65, TMEM67, TMEM68, TMEM69, TMEM70, TMEM71, TMEM72, TMEM74, TMEM78, TMEM79, TMEM80, TMEM81, TMEM82, TMEM86A, TMEM86B, TMEM87A, TMEM87B, TMEM89, TMEM8B, TMEM9, TMEM91, TMEM92, TMEM94, TMEM97, TMEM98,
TMEM9B, TMF1, TMIE, TMIGD3, TMLHE, TMOD2, TMOD3, TMOD4, TMPO, TMPPE, TMPRSS11A, TMPRSS11B, TMPRSS11E, TMPRSS11F, TMPRSS12, TMPRSS13, TMPRSS2, TMPRSS3, TMPRSS4, TMPRSS5, TMPRSS6, TMPRSS7, TMPRSS9, TMSB10, TMSB15A,
TMSB15B, TMSB4X, TMT1A, TMT1B, TMTC1, TMTC2, TMTC3, TMTC4, TMUB1, TMUB2, TMX1, TMX2, TMX3, TMX4, TNC, TNF, TNFAIP1, TNFAIP2, TNFAIP3, TNFAIP6, TNFAIP8, TNFRSF10A, TNFRSF10B, TNFRSF10C, TNFRSF10D,
TNFRSF11A, TNFRSF11B, TNFRSF12A, TNFRSF13B, TNFRSF14, TNFRSF17, TNFRSF18, TNFRSF19, TNFRSF1A, TNFRSF1B, TNFRSF21, TNFRSF25, TNFRSF4, TNFRSF6B, TNFRSF8, TNFSF10, TNFSF12, TNFSF13, TNFSF13B, TNFSF14, TNFSF15, TNFSF8, TNFSF9, TNIK, TNIP1,
TNIP2, TNIP3, TNK1, TNK2, TNKS, TNKS2, TNN, TNNC1, TNNC2, TNNI1, TNNI2, TNNI3, TNNI3K, TNNT1, TNNT2, TNNT3, TNP1, TNP2, TNPO1, TNPO2, TNPO3, TNR, TNRC18, TNRC6A, TNRC6B,
TNRC6C, TNS1, TNS2, TNS3, TNS4, TNXB, TOB1, TOB2, TOE1, TOGARAM1, TOGARAM2, TOLLIP, TOM1, TOM1L1, TOM1L2, TOMM20, TOMM20L, TOMM22, TOMM34, TOMM40, TOMM40L, TOMM5, TOMM6, TOMM7, TOMM70,
TONSL, TOP1, TOP1MT, TOP2A, TOP2B, TOP3A, TOP3B, TOP6BL, TOPAZ1, TOPBP1, TOPORS, TOR1A, TOR1AIP1, TOR1AIP2, TOR1B, TOR2A, TOR3A, TOX2, TOX3, TOX4, TP53, TP53AIP1, TP53BP1, TP53BP2, TP53I11,
TP53I13, TP53I3, TP53INP1, TP53INP2, TP53RK, TP53TG5, TP73, TPBG, TPCN1, TPCN2, TPD52, TPD52L1, TPD52L2, TPD52L3, TPGS1, TPGS2, TPH2, TPI1, TPK1, TPM1, TPM2, TPM3, TPM4, TPMT, TPO,
TPP1, TPP2, TPPP, TPPP2, TPR, TPRA1, TPRG1, TPRG1L, TPRKB, TPRN, TPSAB1, TPSB2, TPSG1, TPST1, TPST2, TPT1, TPTE, TPTE2, TPX2, TRA2A, TRA2B, TRABD, TRABD2A, TRABD2B, TRADD,
TRAF1, TRAF2, TRAF3, TRAF3IP2, TRAF3IP3, TRAF4, TRAF5, TRAF6, TRAF7, TRAFD1, TRAIP, TRAJ23, TRAJ31, TRAJ35, TRAJ43, TRAJ49, TRAJ52, TRAJ7, TRAJ9, TRAK1, TRAK2, TRAM1, TRAM1L1, TRAM2, TRANK1,
TRAP1, TRAPPC1, TRAPPC10, TRAPPC11, TRAPPC12, TRAPPC13, TRAPPC14, TRAPPC2, TRAPPC2B, TRAPPC2L, TRAPPC3, TRAPPC4, TRAPPC5, TRAPPC6A, TRAPPC6B, TRAPPC8, TRAPPC9, TRAV1-2, TRAV10, TRAV12-2, TRAV13-2, TRAV22, TRAV3, TRAV36DV7, TRAV38-2DV8,
TRAV4, TRAV5, TRAV8-7, TRBJ1-1, TRBJ1-2, TRBJ2-3, TRBJ2-4, TRBJ2-5, TRBJ2-6, TRBJ2-7, TRBV2, TRBV20-1, TRBV20OR9-2, TRBV23-1, TRBV27, TRBV3-1, TRBV30, TRBV5-3, TRBV5-4, TRBV5-5, TRBV5-6, TRBV5-7, TRBV6-1, TRBV6-4, TRBV6-5,
TRBV6-6, TRBV6-7, TRBV6-8, TRBV7-1, TRBV7-3, TRBV7-9, TRDMT1, TREH, TREM1, TREM2, TREML1, TREML2, TREML4, TRERF1, TREX1, TREX2, TRGJ1, TRGJP, TRGJP2, TRGV1, TRGV10, TRGV2, TRGV3, TRGV4, TRGV5,
TRGV8, TRGV9, TRH, TRHDE, TRHR, TRIAP1, TRIB1, TRIB2, TRIB3, TRIL, TRIM10, TRIM11, TRIM13, TRIM14, TRIM16, TRIM16L, TRIM17, TRIM2, TRIM22, TRIM23, TRIM24, TRIM25, TRIM26, TRIM27, TRIM28,
TRIM29, TRIM3, TRIM32, TRIM33, TRIM34, TRIM35, TRIM36, TRIM37, TRIM39, TRIM4, TRIM40, TRIM41, TRIM44, TRIM45, TRIM46, TRIM47, TRIM5, TRIM50, TRIM52, TRIM54, TRIM55, TRIM56, TRIM58, TRIM59, TRIM6,
TRIM6-TRIM34, TRIM61, TRIM62, TRIM63, TRIM64, TRIM65, TRIM66, TRIM67, TRIM68, TRIM69, TRIM7, TRIM71, TRIM74, TRIM75, TRIM8, TRIM9, TRIML1, TRIML2, TRIO, TRIOBP, TRIP10, TRIP11, TRIP12, TRIP13, TRIP4,
TRIP6, TRIQK, TRIR, TRIT1, TRMO, TRMT1, TRMT10A, TRMT10B, TRMT10C, TRMT11, TRMT112, TRMT13, TRMT1L, TRMT2A, TRMT44, TRMT5, TRMT6, TRMT61A, TRMT61B, TRMT9B, TRMU, TRNAU1AP, TRNP1, TRNT1, TRO,
TROAP, TRPA1, TRPC1, TRPC3, TRPC4, TRPC4AP, TRPC5OS, TRPC6, TRPC7, TRPM1, TRPM2, TRPM3, TRPM4, TRPM5, TRPM6, TRPM7, TRPM8, TRPS1, TRPT1, TRPV1, TRPV2, TRPV3, TRPV4, TRPV6, TRRAP,
TRUB1, TRUB2, TSACC, TSC1, TSC2, TSC22D1, TSC22D2, TSC22D3, TSC22D4, TSEN15, TSEN2, TSEN34, TSEN54, TSFM, TSG101, TSGA10, TSGA10IP, TSHR, TSHZ1, TSHZ2, TSHZ3, TSKU, TSLIG1, TSLIG2, TSLIG3A,
TSLIG3B, TSLIG3C, TSLP, TSN, TSNARE1, TSNAX, TSNAX-DISC1, TSNAXIP1, TSPAN1, TSPAN10, TSPAN12, TSPAN13, TSPAN14, TSPAN15, TSPAN16, TSPAN17, TSPAN18, TSPAN19, TSPAN2, TSPAN3, TSPAN31, TSPAN33, TSPAN4, TSPAN5, TSPAN6,
TSPAN8, TSPAN9, TSPEAR, TSPO, TSPOAP1, TSPYL1, TSPYL2, TSPYL4, TSR1, TSR2, TSR3, TSSC4, TSSK1B, TSSK3, TSSK4, TSSK6, TST, TSTD1, TSTD2, TSTD3P, TTBK1, TTBK2, TTC1, TTC12, TTC13,
TTC14, TTC16, TTC17, TTC19, TTC21A, TTC21B, TTC22, TTC23, TTC23L, TTC24, TTC27, TTC28, TTC29, TTC3, TTC31, TTC32, TTC33, TTC34, TTC36, TTC38, TTC39A, TTC39B, TTC39C, TTC4, TTC6,
TTC7A, TTC7B, TTC8, TTC9, TTC9C, TTF1, TTF2, TTI1, TTI2, TTK, TTL, TTLL1, TTLL10, TTLL11, TTLL12, TTLL13, TTLL2, TTLL3, TTLL4, TTLL5, TTLL6, TTLL7, TTLL8, TTLL9, TTPA,
TTPAL, TTR, TTYH1, TTYH2, TTYH3, TUB, TUBA1A, TUBA1B, TUBA1C, TUBA3C, TUBA3D, TUBA4A, TUBA4B, TUBA8, TUBB, TUBB1, TUBB2A, TUBB2B, TUBB3, TUBB4B, TUBB6, TUBB8, TUBD1, TUBE1, TUBG1,
TUBG2, TUBGCP2, TUBGCP3, TUBGCP4, TUBGCP5, TUBGCP6, TUFM, TUFT1, TULP1, TULP2, TULP3, TULP4, TUNAR, TUSC1, TUSC2, TUSC3, TUT1, TUT4, TUT7, TVP23A, TVP23B, TVP23C, TWF1, TWF2, TWIST1,
TWIST2, TWNK, TWSG1, TXK, TXLNA, TXLNB, TXLNG, TXN, TXN2, TXNDC11, TXNDC12, TXNDC15, TXNDC16, TXNDC17, TXNDC5, TXNDC8, TXNDC9, TXNIP, TXNL1, TXNL4A, TXNL4B, TXNRD1, TXNRD2, TXNRD3, TYK2,
TYMP, TYMS, TYRO3, TYRP1, TYSND1, TYW1, TYW1B, TYW2, TYW3, TYW5, TZMP1, U2AF1L4, U2AF2, U2SURP, UACA, UAP1, UAP1L1, UBA1, UBA2, UBA3, UBA5, UBA52, UBA6, UBA7, UBAC1,
UBAC2, UBALD1, UBALD2, UBAP1, UBAP1L, UBAP2, UBAP2L, UBASH3A, UBASH3B, UBB, UBC, UBE2A, UBE2B, UBE2C, UBE2D1, UBE2D2, UBE2D3, UBE2D4, UBE2E1, UBE2E2, UBE2E3, UBE2F, UBE2F-SCLY, UBE2G1, UBE2G2,
UBE2H, UBE2I, UBE2J1, UBE2J2, UBE2K, UBE2L5, UBE2L6, UBE2M, UBE2N, UBE2O, UBE2Q1, UBE2Q2, UBE2Q2P16, UBE2R2, UBE2S, UBE2T, UBE2U, UBE2V1, UBE2V2, UBE2W, UBE2Z, UBE3A, UBE3B, UBE3C, UBE3D,
UBE4A, UBE4B, UBFD1, UBIAD1, UBL3, UBL4A, UBL4B, UBL5, UBL7, UBLCP1, UBN1, UBN2, UBOX5, UBP1, UBQLN1, UBQLN2, UBQLN4, UBR1, UBR2, UBR3, UBR4, UBR5, UBR7, UBTD1, UBTD2,
UBTF, UBXN1, UBXN10, UBXN11, UBXN2A, UBXN2B, UBXN4, UBXN6, UBXN7, UBXN8, UCHL1, UCHL3, UCHL5, UCK1, UCK2, UCKL1, UCMA, UCN, UCN2, UCN3, UCP1, UCP2, UEVLD, UFC1, UFD1,
UFL1, UFM1, UFSP1, UFSP2, UGCG, UGDH, UGGT1, UGGT2, UGP2, UGT1A1, UGT1A5, UGT1A6, UGT1A7, UGT1A8, UGT2B10, UGT2B11, UGT2B15, UGT2B28, UGT2B7, UGT3A2, UGT8, UHMK1, UHRF1, UHRF2, UIMC1,
ULBP1, ULBP2, ULBP3, ULK1, ULK2, ULK3, ULK4, UMAD1, UMOD, UMODL1, UMPS, UNC119, UNC119B, UNC13B, UNC13C, UNC13D, UNC45A, UNC45B, UNC50, UNC5A, UNC5B, UNC5C, UNC5CL, UNC5D, UNC79,
UNC80, UNC93A, UNC93B1, UNG, UNK, UNKL, UPB1, UPF1, UPF2, UPF3A, UPF3B, UPK1A, UPK1B, UPK2, UPK3A, UPK3B, UPP1, UPP2, UPRT, UQCC1, UQCC2, UQCC3, UQCC4, UQCC5, UQCC6,
UQCR10, UQCR11, UQCRB, UQCRC1, UQCRC2, UQCRH, UQCRQ, URAD, URB1, URB2, URGCP, URGCP-MRPS24, URI1, URM1, UROC1, UROD, UROS, USB1, USE1, USF1, USF2, USF3, USH1C, USH1G, USO1,
USP1, USP10, USP11, USP12, USP13, USP14, USP15, USP16, USP17L23, USP17L24, USP18, USP19, USP2, USP20, USP21, USP22, USP24, USP25, USP27X, USP28, USP29, USP3, USP30, USP31, USP32,
USP33, USP34, USP35, USP36, USP37, USP38, USP39, USP4, USP40, USP41P, USP42, USP43, USP44, USP45, USP46, USP47, USP48, USP49, USP5, USP50, USP51, USP53, USP54, USP6, USP6NL,
USP7, USP8, USP9X, USPL1, UST, UTP11, UTP14A, UTP14C, UTP15, UTP18, UTP20, UTP23, UTP25, UTP3, UTP4, UTP6, UTRN, UTS2, UTS2B, UTS2R, UVRAG, UVSSA, UXS1, UXT, VAC14,
VAMP1, VAMP2, VAMP3, VAMP4, VAMP5, VAMP7, VAMP8, VANGL1, VANGL2, VAPA, VAPB, VARS1, VARS2, VASH1, VASH2, VASN, VASP, VAT1, VAT1L, VAV1, VAV2, VAV3, VAX1, VAX2, VBP1,
VCAM1, VCAN, VCF1, VCF2, VCL, VCP, VCPIP1, VCPKMT, VDAC1, VDAC2, VDAC3, VDR, VEGFA, VEGFB, VEGFC, VENTX, VEPH1, VEZF1, VEZT, VGF, VGLL1, VGLL2, VGLL3, VGLL4, VHL,
VIL1, VILL, VIM, VIP, VIPAS39, VIPR1, VIPR2, VIRMA, VKORC1, VKORC1L1, VLDLR, VMA12, VMA21, VMA22, VMAC, VMO1, VMP1, VNN1, VNN2, VNN3P, VOPP1, VPREB3, VPS11, VPS13A, VPS13B,
VPS13C, VPS13D, VPS16, VPS18, VPS25, VPS26A, VPS26B, VPS26C, VPS28, VPS29, VPS33A, VPS33B, VPS35, VPS35L, VPS36, VPS37A, VPS37B, VPS37C, VPS37D, VPS39, VPS41, VPS45, VPS4A, VPS4B, VPS50,
VPS51, VPS52, VPS53, VPS54, VPS72, VPS8, VPS9D1, VRK1, VRK2, VRK3, VRTN, VSIG10, VSIG10L, VSIG2, VSIG8, VSIR, VSNL1, VSTM2A, VSTM2L, VSTM4, VSTM5, VSX1, VSX2, VTA1, VTCN1,
VTI1A, VTI1B, VTN, VWA1, VWA2, VWA3A, VWA3B, VWA5A, VWA5B1, VWA5B2, VWA7, VWA8, VWC2, VWC2L, VWCE, VWDE, VXN, WAC, WAPL, WARS1, WARS2, WAS, WASF1, WASF2, WASF3,
WASHC2A, WASHC2C, WASHC3, WASHC4, WASHC5, WASL, WBP1, WBP11, WBP1L, WBP2, WBP2NL, WBP4, WDCP, WDFY1, WDFY2, WDFY3, WDFY4, WDHD1, WDPCP, WDR1, WDR11, WDR12, WDR13, WDR17, WDR18,
WDR19, WDR20, WDR24, WDR25, WDR26, WDR27, WDR3, WDR31, WDR33, WDR35, WDR36, WDR37, WDR38, WDR4, WDR41, WDR43, WDR44, WDR45, WDR45B, WDR46, WDR47, WDR48, WDR49, WDR5, WDR53,
WDR54, WDR55, WDR59, WDR5B, WDR6, WDR62, WDR64, WDR7, WDR70, WDR72, WDR73, WDR74, WDR75, WDR76, WDR77, WDR81, WDR82, WDR83, WDR83OS, WDR86, WDR87, WDR88, WDR89, WDR90, WDR91,
WDR93, WDR97, WDSUB1, WDTC1, WEE1, WFDC1, WFDC10A, WFDC12, WFDC13, WFDC2, WFDC3, WFDC5, WFDC6, WFDC8, WFIKKN1, WFS1, WHAMM, WHR1, WHRN, WIF1, WIPF1, WIPF2, WIPF3, WIPI1, WIPI2,
WIZ, WLS, WNK1, WNK2, WNK3, WNK4, WNT1, WNT10A, WNT10B, WNT11, WNT16, WNT2, WNT2B, WNT3, WNT3A, WNT4, WNT5A, WNT5B, WNT6, WNT7A, WNT7B, WNT8A, WNT8B, WNT9A, WNT9B,
WRAP53, WRAP73, WRN, WRNIP1, WSB1, WSB2, WSCD1, WSCD2, WT1, WTAP, WTIP, WWC1, WWC2, WWC3, WWOX, WWP1, WWP2, WWTR1, XAB2, XAGE2, XAGE3, XAGE5, XBP1, XDH, XG,
XIAP, XK, XKR4, XKR5, XKR6, XKR7, XKR8, XKR9, XKRX, XPA, XPC, XPNPEP1, XPNPEP3, XPO1, XPO4, XPO5, XPO6, XPO7, XPOT, XPR1, XRCC1, XRCC2, XRCC3, XRCC4, XRCC5,
XRCC6, XRN1, XRN2, XRRA1, XTBD1, XXYLT1, XYLB, XYLT1, XYLT2, YAE1, YAF2, YAP1, YARS1, YARS2, YBEY, YBX1, YBX2, YBX3, YDJC, YEATS2, YEATS4, YES1, YIF1A, YIF1B, YIPF1,
YIPF2, YIPF3, YIPF4, YIPF5, YIPF6, YIPF7, YJEFN3, YJU2, YJU2B, YKT6, YLPM1, YME1L1, YOD1, YPEL1, YPEL2, YPEL3, YPEL4, YPEL5, YRDC, YTHDC1, YTHDC2, YTHDF1, YTHDF2, YTHDF3, YWHAB,
YWHAE, YWHAG, YWHAH, YWHAQ, YWHAZ, YY1, YY1AP1, YY2, ZACN, ZAP70, ZAR1, ZAR1L, ZBBX, ZBED1, ZBED11, ZBED2, ZBED3, ZBED4, ZBED5, ZBED6, ZBED8, ZBED8L, ZBP1, ZBTB1, ZBTB10,
ZBTB11, ZBTB12, ZBTB14, ZBTB16, ZBTB17, ZBTB18, ZBTB20, ZBTB21, ZBTB22, ZBTB24, ZBTB25, ZBTB26, ZBTB3, ZBTB32, ZBTB33, ZBTB34, ZBTB35, ZBTB37, ZBTB38, ZBTB39, ZBTB4, ZBTB40, ZBTB41, ZBTB42, ZBTB43,
ZBTB44, ZBTB45, ZBTB46, ZBTB47, ZBTB48, ZBTB49, ZBTB5, ZBTB6, ZBTB7A, ZBTB7B, ZBTB7C, ZBTB8A, ZBTB8B, ZBTB9, ZC2HC1A, ZC2HC1C, ZC3H10, ZC3H11A, ZC3H12A, ZC3H12B, ZC3H12C, ZC3H12D, ZC3H13, ZC3H14, ZC3H15,
ZC3H18, ZC3H3, ZC3H4, ZC3H6, ZC3H7A, ZC3H7B, ZC3H8, ZC3HAV1, ZC3HAV1L, ZC3HC1, ZCCHC10, ZCCHC12, ZCCHC14, ZCCHC17, ZCCHC18, ZCCHC2, ZCCHC24, ZCCHC3, ZCCHC4, ZCCHC7, ZCCHC8, ZCCHC9, ZCRB1, ZCWPW1, ZCWPW2,
ZDBF2, ZDHHC1, ZDHHC11, ZDHHC11B, ZDHHC12, ZDHHC13, ZDHHC14, ZDHHC15, ZDHHC16, ZDHHC17, ZDHHC18, ZDHHC19, ZDHHC2, ZDHHC20, ZDHHC21, ZDHHC22, ZDHHC23, ZDHHC24, ZDHHC3, ZDHHC4, ZDHHC5, ZDHHC6, ZDHHC7, ZDHHC8, ZDHHC9,
ZEB1, ZEB2, ZER1, ZFAND1, ZFAND2A, ZFAND2B, ZFAND3, ZFAND4, ZFAND5, ZFAND6, ZFAT, ZFC3H1, ZFHX2, ZFHX3, ZFHX4, ZFP1, ZFP14, ZFP2, ZFP28, ZFP3, ZFP30, ZFP36, ZFP36L1, ZFP36L2, ZFP37,
ZFP41, ZFP42, ZFP57, ZFP62, ZFP64, ZFP69, ZFP69B, ZFP82, ZFP90, ZFP91, ZFP91-CNTF, ZFPL1, ZFPM1, ZFPM2, ZFR, ZFR2, ZFTA, ZFTRAF1, ZFX, ZFYVE1, ZFYVE16, ZFYVE19, ZFYVE21, ZFYVE26, ZFYVE27,
ZFYVE28, ZFYVE9, ZG16, ZG16B, ZGPAT, ZGRF1, ZHX1, ZHX1-C8orf76, ZHX2, ZHX3, ZIC1, ZIC2, ZIC3, ZIC4, ZIC5, ZIK1, ZIM2, ZIM3, ZKSCAN1, ZKSCAN2, ZKSCAN3, ZKSCAN4, ZKSCAN5, ZKSCAN7, ZKSCAN8,
ZMAT1, ZMAT2, ZMAT3, ZMAT4, ZMAT5, ZMIZ1, ZMIZ2, ZMPSTE24, ZMYM2, ZMYM3, ZMYM4, ZMYM5, ZMYM6, ZMYND10, ZMYND11, ZMYND12, ZMYND15, ZMYND19, ZMYND8, ZNF10, ZNF100, ZNF101, ZNF106, ZNF107, ZNF112,
ZNF114, ZNF117, ZNF12, ZNF121, ZNF132, ZNF133, ZNF134, ZNF135, ZNF136, ZNF138, ZNF14, ZNF140, ZNF141, ZNF142, ZNF143, ZNF146, ZNF148, ZNF155, ZNF16, ZNF160, ZNF165, ZNF169, ZNF17, ZNF174, ZNF175,
ZNF177, ZNF18, ZNF180, ZNF181, ZNF182, ZNF184, ZNF185, ZNF189, ZNF19, ZNF195, ZNF197, ZNF2, ZNF20, ZNF200, ZNF202, ZNF205, ZNF207, ZNF211, ZNF212, ZNF213, ZNF214, ZNF215, ZNF217, ZNF219, ZNF22,
ZNF221, ZNF223, ZNF224, ZNF225, ZNF226, ZNF227, ZNF229, ZNF23, ZNF230, ZNF232, ZNF233, ZNF234, ZNF235, ZNF236, ZNF239, ZNF24, ZNF248, ZNF25, ZNF250, ZNF251, ZNF253, ZNF254, ZNF256, ZNF26, ZNF260,
ZNF263, ZNF264, ZNF266, ZNF267, ZNF268, ZNF273, ZNF274, ZNF275, ZNF276, ZNF277, ZNF28, ZNF280A, ZNF280B, ZNF280C, ZNF280D, ZNF281, ZNF282, ZNF283, ZNF284, ZNF285, ZNF286A, ZNF286B, ZNF287, ZNF292, ZNF296,
ZNF3, ZNF30, ZNF300, ZNF302, ZNF304, ZNF311, ZNF316, ZNF317, ZNF318, ZNF319, ZNF32, ZNF320, ZNF321P, ZNF322, ZNF324, ZNF324B, ZNF326, ZNF329, ZNF331, ZNF333, ZNF334, ZNF335, ZNF337, ZNF33A, ZNF33B,
ZNF34, ZNF341, ZNF343, ZNF345, ZNF346, ZNF347, ZNF35, ZNF350, ZNF354A, ZNF354B, ZNF354C, ZNF358, ZNF362, ZNF365, ZNF366, ZNF367, ZNF37A, ZNF382, ZNF383, ZNF384, ZNF385A, ZNF385B, ZNF385C, ZNF385D, ZNF391,
ZNF394, ZNF395, ZNF396, ZNF397, ZNF398, ZNF404, ZNF407, ZNF408, ZNF41, ZNF410, ZNF414, ZNF416, ZNF417, ZNF418, ZNF419, ZNF420, ZNF423, ZNF425, ZNF426, ZNF428, ZNF429, ZNF43, ZNF430, ZNF431, ZNF432,
ZNF433, ZNF436, ZNF438, ZNF439, ZNF44, ZNF440, ZNF441, ZNF442, ZNF443, ZNF444, ZNF445, ZNF446, ZNF449, ZNF45, ZNF451, ZNF454, ZNF460, ZNF461, ZNF462, ZNF467, ZNF468, ZNF469, ZNF470, ZNF471, ZNF473,
ZNF474, ZNF479, ZNF48, ZNF480, ZNF483, ZNF484, ZNF485, ZNF486, ZNF487, ZNF488, ZNF490, ZNF491, ZNF492, ZNF496, ZNF497, ZNF500, ZNF501, ZNF502, ZNF503, ZNF506, ZNF507, ZNF510, ZNF511, ZNF511-PRAP1, ZNF512,
ZNF512B, ZNF513, ZNF514, ZNF516, ZNF517, ZNF518A, ZNF519, ZNF521, ZNF524, ZNF525, ZNF526, ZNF527, ZNF528, ZNF529, ZNF530, ZNF532, ZNF534, ZNF536, ZNF540, ZNF541, ZNF543, ZNF544, ZNF546, ZNF547, ZNF548,
ZNF549, ZNF550, ZNF551, ZNF552, ZNF554, ZNF555, ZNF556, ZNF557, ZNF558, ZNF559, ZNF560, ZNF561, ZNF562, ZNF563, ZNF564, ZNF565, ZNF566, ZNF567, ZNF568, ZNF569, ZNF57, ZNF570, ZNF571, ZNF572, ZNF573,
ZNF574, ZNF575, ZNF576, ZNF577, ZNF578, ZNF579, ZNF580, ZNF581, ZNF582, ZNF583, ZNF584, ZNF585A, ZNF585B, ZNF586, ZNF587, ZNF587B, ZNF589, ZNF592, ZNF593, ZNF594, ZNF595, ZNF596, ZNF598, ZNF599, ZNF600,
ZNF605, ZNF606, ZNF607, ZNF608, ZNF609, ZNF610, ZNF611, ZNF613, ZNF614, ZNF615, ZNF616, ZNF618, ZNF619, ZNF620, ZNF621, ZNF622, ZNF623, ZNF624, ZNF625, ZNF625-ZNF20, ZNF627, ZNF628, ZNF630, ZNF638, ZNF639,
ZNF641, ZNF644, ZNF646, ZNF648, ZNF649, ZNF652, ZNF653, ZNF654, ZNF655, ZNF658, ZNF66, ZNF660, ZNF662, ZNF664, ZNF665, ZNF667, ZNF668, ZNF669, ZNF670, ZNF670-ZNF695, ZNF671, ZNF672, ZNF674, ZNF675, ZNF677,
ZNF678, ZNF679, ZNF680, ZNF681, ZNF682, ZNF684, ZNF687, ZNF688, ZNF689, ZNF69, ZNF691, ZNF692, ZNF695, ZNF696, ZNF697, ZNF699, ZNF7, ZNF70, ZNF700, ZNF701, ZNF703, ZNF704, ZNF706, ZNF707, ZNF708,
ZNF709, ZNF71, ZNF710, ZNF711, ZNF713, ZNF714, ZNF716, ZNF717, ZNF718, ZNF721, ZNF722, ZNF724, ZNF726, ZNF727, ZNF729, ZNF730, ZNF732, ZNF735, ZNF736, ZNF737, ZNF738, ZNF74, ZNF740, ZNF746, ZNF747,
ZNF749, ZNF750, ZNF75A, ZNF75D, ZNF76, ZNF761, ZNF763, ZNF764, ZNF765, ZNF766, ZNF768, ZNF77, ZNF770, ZNF771, ZNF772, ZNF773, ZNF774, ZNF775, ZNF776, ZNF777, ZNF778, ZNF780A, ZNF780B, ZNF781, ZNF782,
ZNF783, ZNF784, ZNF785, ZNF786, ZNF787, ZNF789, ZNF79, ZNF790, ZNF791, ZNF792, ZNF793, ZNF799, ZNF8, ZNF80, ZNF800, ZNF804B, ZNF805, ZNF808, ZNF81, ZNF813, ZNF814, ZNF816, ZNF821, ZNF823, ZNF827,
ZNF829, ZNF83, ZNF830, ZNF835, ZNF836, ZNF837, ZNF839, ZNF84, ZNF841, ZNF843, ZNF844, ZNF845, ZNF846, ZNF85, ZNF850, ZNF852, ZNF853, ZNF860, ZNF862, ZNF865, ZNF875, ZNF878, ZNF879, ZNF880, ZNF888,
ZNF891, ZNF90, ZNF91, ZNF92, ZNF93, ZNF98, ZNF99, ZNFX1, ZNG1A, ZNG1B, ZNG1C, ZNG1E, ZNHIT1, ZNHIT2, ZNHIT3, ZNHIT6, ZNRD2, ZNRF1, ZNRF2, ZNRF3, ZNRF4, ZP1, ZP3, ZP4, ZPBP,
ZPBP2, ZPR1, ZRANB2, ZRANB3, ZRSR2, ZSCAN1, ZSCAN10, ZSCAN12, ZSCAN16, ZSCAN18, ZSCAN2, ZSCAN20, ZSCAN21, ZSCAN22, ZSCAN23, ZSCAN25, ZSCAN26, ZSCAN29, ZSCAN30, ZSCAN31, ZSCAN32, ZSCAN5A, ZSCAN5B, ZSCAN9, ZSWIM1,
ZSWIM2, ZSWIM3, ZSWIM4, ZSWIM5, ZSWIM6, ZSWIM7, ZSWIM8, ZSWIM9, ZUP1, ZW10, ZWILCH, ZWINT, ZXDA, ZXDB, ZXDC, ZYG11A, ZYG11B, ZYX, ZZEF1, ZZZ3

Transcription factor: PGR (progesterone receptor)
